Autosomal Dominant Myotubular Myopathy
Homo sapiens, DisGeNET, all sources

UMLS: C3661489
Class: Disease or Syndrome

Score 0.3 or more (13):
- ACTA1 (actin alpha 1, skeletal muscle)
- BIN1 (bridging integrator 1)
- DNM2 (dynamin 2)
- MTM1 (myotubularin 1)
- MYH7 (myosin heavy chain 7)
- RYR1 (ryanodine receptor 1)
- STIM1 (stromal interaction molecule 1)
- TPM2 (tropomyosin 2)
- TPM3 (tropomyosin 3)
- SELENON (selenoprotein N)
- MTMR14 (myotubularin related protein 14)
- ORAI1 (ORAI calcium release-activated calcium modulator 1)
- CCDC78 (coiled-coil domain containing 78)
